Organism: Homo sapiens
Source: miEAA, NPInter precursor

microRNAs (3):
hsa-mir-196a-2 hsa-mir-6838 hsa-mir-107

microRNA set: RAB10
